Organism: Mus musculus
Source: Gene Ontology annotations
Aspect: biological process
Evidence codes: IEA electronic annotation; IMP mutant phenotype; ISO sequence orthology; ISS sequence or structural similarity

Genes annotated directly (7):
- Agt (angiotensinogen): involved in, ISO
- Il10 (interleukin 10): involved in, ISO; IEA
- Il10ra (interleukin 10 receptor, alpha): involved in, ISO
- Myog (myogenin): involved in, ISS; ISO
- Prkag3 (protein kinase, AMP-activated, gamma 3 non-catalytic subunit): acts upstream of or within, IMP PMID:15857891
- Selenon (selenoprotein N): acts upstream of or within, IMP (occurs in soleus) PMID:23325319
- Srl (sarcalumenin): acts upstream of or within, IMP PMID:15998745

GO term: response to muscle activity involved in regulation of muscle adaptation
Any process that results in a change in state or activity of a cell or an organism (in terms of movement, secretion, enzyme production, gene expression, etc.) as a result of a muscle activity stimulus. This process occurs as part of the regulation of muscle adaptation.
Identifier: GO:0014873
Synonyms: response to fatigue
Parent terms: is a response to muscle activity; part of regulation of muscle adaptation
